# Heterotaxy with polysplenia or asplenia

Organism: Homo sapiens
Source: Enrichr library Rare Diseases AutoRIF ARCHS4 Predictions
Set type: genes associated with a disease
Resource: https://amp.pharm.mssm.edu/geneshot/

Genes (200):
ZC3H12A EPHX1 PRKCD GRAMD1A UNC93B1 SLC2A2 GAA AMPD3 HAO1 SLC15A3 TCIRG1 SLC22A7 APOA5 NINJ1 SERPINF2 RAPGEF1 AGT SLC25A47 C6 UGT2B10 C4A CYP4F3 UGT2B4 HPX F13B
SERPIND1 OGFR CD68 TDO2 LRG1 TF CYP2C8 MAN2B1 F7 ADH1A NUCB1 UROC1 LILRB2 HCK CPB2 AP5B1 HSD17B6 GRN LAPTM5 CFHR5 PARP10 C9 ACSL1 HPR OSCAR
C8B ALB SLC66A2 ORM1 SAA4 GAK SERPINA4 SLCO1B1 ANG LILRB4 ABCB11 AMDHD1 SERPINC1 KCNQ1 ASGR2 ITIH3 FCGRT PIK3AP1 FMO3 NFKB2 SBNO2 INHBC SERPINA1 ACSM2B C3
TAT HPD F11 PLG AKR1C4 TYMP CYP27A1 F9 AOX1 HPN C2 ST6GAL1 IL10RA MST1 F5 PON1 MGAT1 C4B HP ABCG8 MYO9B PLGLB2 FGB FBRS STAT6
CFHR3 SIGLEC1 GYS2 EMILIN2 TNFRSF14 AFM MAT1A APCS FGL1 SLC38A3 CES1 RNF19B CFHR2 APOH POR CFHR4 APOC4-APOC2 PILRA WDR81 MST1P2 CYP4A11 DPYS LGALS9 FTCD FCN2
ANGPTL3 FGG ICAM1 PRODH2 GCKR C3P1 NCKAP1L MTND4P20 LPA ALDH4A1 SLC22A1 HGD C4BPA STK40 HGFAC ORM2 KNG1 ITIH1 GLYCTK SERPING1 ATF5 TMEM127 DHX58 ADH4 FGA
CYTH1 UGT1A4 G6PC1 ITIH4 ARAP1 CYP4A22 AGXT C1RL TBC1D2B ACSM5 PIK3R5 CYP2C9 CFB PLEKHO2 MBL2 CYP2D6 SDS ABCB4 ADH6 FURIN APOF APOC1 C8A HAO2 CFI
APOC2 PAH F2 H6PD MASP2 VTN RP5-966M1.6 ACOT12 BCL3 CYP8B1 PROC AMBP TNFRSF1B CTSZ APOL6 IRF5 CYP2E1 RP4-608O15.3 UGT2B7 ARG1 TOM1 TMT1A CCR5 SLCO2B1 TNIP1
